# abnormal inguinal mammary gland morphology

Organism: Mus musculus
Source: Mouse Genome Informatics, Mammalian Phenotype annotations of single-gene genotypes

any structural anomaly of either of the two mammary glands located in the inguinal region between the hind legs (mice have a single pair of inguinal mammary glands)

Genes whose perturbation gives this phenotype (1):
- Hoxc6 (homeobox C6): Hoxc6<tm1Dds>/Hoxc6<tm1Dds> PMID:11002345

Identifier: MP:0013711
Parent terms: is a abnormal mammary gland morphology
